Organism: Canis lupus familiaris
Source: Gene Ontology annotations
Aspect: biological process
Evidence codes: IBA biological aspect of ancestor; IEA electronic annotation

Genes annotated directly (1):
- DLD (dihydrolipoamide dehydrogenase): involved in, IBA; IEA

Genes annotated directly: involved in, IEA; IBA (4):
A0A8I3MWG4, A0A8I3N7T9, A0A8I3NNB8, KGD4

Genes annotated directly: involved in, IEA (5):
IDH1, L2HGDH, OGDH, PHYH, TAT

Further genes annotated to more specific terms (1):
- DLST (dihydrolipoamide S-succinyltransferase)

GO term: 2-oxoglutarate metabolic process
The chemical reactions and pathways involving oxoglutarate, the dianion of 2-oxoglutaric acid. It is a key constituent of the TCA cycle and a key intermediate in amino-acid metabolism.
Identifier: GO:0006103
Synonyms: 2-ketoglutarate metabolic process; 2-ketoglutarate metabolism; 2-oxoglutarate metabolism; alpha-ketoglutarate metabolic process; alpha-ketoglutarate metabolism; alpha-oxoglutarate metabolic process
Parent terms: is a dicarboxylic acid metabolic process
Child terms with annotated genes: 2-oxoglutarate decarboxylation to succinyl-CoA (3)
